Organism: Mus musculus
Source: Mouse Genome Informatics, Mammalian Phenotype annotations of single-gene genotypes

Genes whose perturbation gives this phenotype (21):
- Sp8 (trans-acting transcription factor 8): Sp8<tm1Smb>/Sp8<tm1Smb> PMID:23872235
- Dlx5 (distal-less homeobox 5): Dlx5<tm1Jlr>/Dlx5<tm1Jlr> PMID:10433912; Dlx5/Dlx6<tm1Levi>/Dlx5/Dlx6<tm1Levi> PMID:12434331
- Tcof1 (treacle ribosome biogenesis factor 1): Tcof1<tm1Mjd>/Tcof1<+> PMID:16938878
- Ifitm5 (interferon induced transmembrane protein 5): Ifitm5<tm1Nha>/Ifitm5<tm1Nha> PMID:20838829
- Cdon (cell adhesion associated, oncogene regulated): Cdon<tm1Rsk>/Cdon<tm1Rsk> PMID:12620190; Cdon<tm2Rsk>/Cdon<tm2Rsk> PMID:12620190; Cdon<tm1Rsk>/Cdon<tm1Rsk> PMID:21183473
- Satb2 (special AT-rich sequence binding protein 2): Satb2<tm1Rug>/Satb2<tm1Rug> PMID:16751105
- Arl6 (ADP-ribosylation factor-like 6): Arl6<tm2Vcs>/Arl6<tm2Vcs> PMID:27170093
- Fgf9 (fibroblast growth factor 9): Fgf9<tm1.2Zqch>/Fgf9<tm1.2Zqch> PMID:33959039
- Nedd4 (neural precursor cell expressed, developmentally down-regulated 4): Nedd4<Gt(XA209)Byg>/Nedd4<Gt(XA209)Byg> PMID:24080509
- Nabp2 (nucleic acid binding protein 2): Nabp2<tm1.2Kkha>/Nabp2<tm1.2Kkha> PMID:23408915
- Far (first arch): Far/Far PMID:7440954
- Gas1 (growth arrest specific 1): Gas1<tm1Fan>/Gas1<tm1Fan> PMID:17525797
- Zeb1 (zinc finger E-box binding homeobox 1): Zeb1<Tw>/Zeb1<Tw> PMID:10669096
- Tfap2a (transcription factor AP-2, alpha): Tfap2a<tm1Will>/Tfap2a<tm2.1Will> PMID:25381013
- Dlx6 (distal-less homeobox 6): Dlx5/Dlx6<tm1Levi>/Dlx5/Dlx6<tm1Levi> PMID:12434331
- Fgfr3 (fibroblast growth factor receptor 3): Fgfr3<tm1.1Aomw>/Fgfr3<+> PMID:19086028; Fgfr3<tm1.1Aomw>/Fgfr3<tm1.1Aomw> PMID:19086028
- Fbln1 (fibulin 1): Fbln1<Gt(XST011)Byg>/Fbln1<Gt(XST011)Byg> PMID:18538758
- Wdr19 (WD repeat domain 19): Wdr19<twto>/Wdr19<twto> PMID:22228095
- Vax1 (ventral anterior homeobox 1): Vax1<tm1Pgr>/Vax1<tm1Pgr> PMID:28771384
- Asap1 (ArfGAP with SH3 domain, ankyrin repeat and PH domain1): Asap1<Gt(RRS873)Byg>/Asap1<Gt(RRS873)Byg> PMID:31246957
- Tmem107 (transmembrane protein 107): Tmem107<tm1Lex>/Tmem107<tm1Lex> PMID:28954202

Further genes annotated to more specific terms (23):
- Alx1 (ALX homeobox 1)
- Arid5b (AT-rich interaction domain 5B)
- Br (brachyrrhine)
- Brd4 (bromodomain containing 4)
- Col2a1 (collagen, type II, alpha 1)
- Crebbp (CREB binding protein)
- Crkl (Crk like proto-oncogene, adaptor protein)
- Dlg1 (discs large MAGUK scaffold protein 1)
- Eya1 (EYA transcriptional coactivator and phosphatase 1)
- Gy (gyro deletion region)
- Hras (Hras proto-oncogene, GTPase)
- Ift140 (intraflagellar transport 140)
- Memo1 (mediator of cell motility 1)
- Msx1 (msh homeobox 1)
- Phex (phosphate regulating endopeptidase homolog, X-linked)
- Prickle1 (prickle planar cell polarity protein 1)
- Ptcra (pre T cell antigen receptor alpha)
- Rogdi (rogdi homolog)
- Schip1 (schwannomin interacting protein 1)
- sho (shorthead)
- Tiparp (TCDD-inducible poly(ADP-ribose) polymerase)
- Zic3 (zinc finger protein of the cerebellum 3)
- Zic5 (zinc finger protein of the cerebellum 5)

Phenotype: abnormal premaxilla morphology
any structural anomaly of the anterior and inner portion of the maxilla
Identifier: MP:0002820
Synonyms: abnormal incisive bone morphology; abnormal incisor bone morphology; abnormal intermaxillary bone morphology
Parent terms: is a abnormal maxilla morphology
Child terms with annotated genes: absent premaxilla (2); small premaxilla (29)
